Organism: Homo sapiens
Source: TFLink, small-scale evidence

Targets (4):
- IFNA1 (interferon alpha 1): inferred by curator [TRRUST]; PMID 17301153, 29087512
- IFNA1;IFNA13: inferred by curator [TRRUST]; PMID 17301153, 29087512
- PDLIM7 (PDZ and LIM domain 7): inferred by curator [TRRUST]; PMID 29087512, 16140744
- TNF (tumor necrosis factor): inferred by curator [IntAct_via_DoRothEA, KEGG_via_DoRothEA, TRRUST]; PMID 20237317, 29087512, 24234451, 27899662

Transcription factor: IRF5 (interferon regulatory factor 5)
